CCDC88C (Homo sapiens): relations recorded in curated interaction databases

CCDC88C interacts with AFDN (BioGRID) [PMID 34079125]; ALDH1L1 (IntAct/BioGRID) [PMID 28514442, 33961781]; ALOXE3 (BioGRID) [PMID 33961781]; APBB1 (IntAct) [PMID 24284412]; APP (BioGRID) [PMID 21832049]; BAG3 (BioGRID) [PMID 23824909]; BICD1 (BioGRID) [PMID 28718761]; CEP135 (BioGRID) [PMID 34079125]; CIC (BioGRID) [PMID 29844126]; CLUAP1 (BioGRID) [PMID 29615496]; CTNNA1 (BioGRID) [PMID 34079125]; CTNNB1 (BioGRID) [PMID 34079125]; DCTN1 (BioGRID) [PMID 28718761]; DVL1 (BioGRID/HPRD) [PMID 14750955, 26126266]; DYNC1H1 (BioGRID) [PMID 28718761]; ERBB2 (IntAct) [PMID 34591642]; FBXO7 (BioGRID) [PMID 27503909]; FGFR3 (IntAct) [PMID 34591642]; FZD6 (BioGRID) [PMID 26126266]; FZD7 (BioGRID) [PMID 26126266]; GNAI3 (BioGRID) [PMID 25416956, 26126266, 32296183]; HOOK2 (IntAct) [PMID 34882091]; ITSN2 (BioGRID) [PMID 22558309]; KATNA1 (IntAct/BioGRID) [PMID 26496610]; LATS1 (BioGRID) [PMID 34079125].
CCDC88C interacts with LATS2 (BioGRID) [PMID 24255178]; LYN (BioGRID) [PMID 34079125]; MAPK8 (IntAct/BioGRID) [PMID 21900206]; MCM7 (IntAct/BioGRID) [PMID 26186194, 28514442, 33961781]; MPDZ (BioGRID) [PMID 31268831]; NEK4 (IntAct/BioGRID) [PMID 25798074]; NFX1 (BioGRID) [PMID 31059266]; NINL (BioGRID) [PMID 28718761]; NSD2 (BioGRID) [PMID 24923560]; PARD3 (BioGRID) [PMID 34079125]; PKHD1 (BioGRID) [PMID 34079125]; PKM (IntAct) [PMID 24606918]; PRMT1 (BioGRID) [PMID 34728620]; RAB5A (IntAct/BioGRID) [PMID 31980649]; RHOA (BioGRID) [PMID 31871319]; RHOB (BioGRID) [PMID 31871319, 34079125]; RIGI (BioGRID) [PMID 32513696]; RNASE7 (IntAct/BioGRID) [PMID 28514442]; SFN (IntAct/BioGRID) [PMID 36931259]; SIKE1 (BioGRID) [PMID 33961781]; SMURF1 (BioGRID) [PMID 23184937]; SQSTM1 (BioGRID) [PMID 32382014]; SYCE1 (BioGRID) [PMID 33961781]; TCP10L3 (BioGRID) [PMID 33961781]; TOP3B (BioGRID) [PMID 35748872].
CCDC88C interacts with TRIM11 (BioGRID) [PMID 32382014]; VIRMA (BioGRID) [PMID 29507755]; WDFY1 (IntAct/BioGRID) [PMID 28514442, 33961781]; YWHAB (IntAct/BioGRID) [PMID 36931259]; YWHAE (IntAct/BioGRID) [PMID 36931259]; YWHAG (IntAct/BioGRID) [PMID 36931259]; YWHAH (IntAct/BioGRID) [PMID 36931259]; YWHAQ (IntAct/BioGRID) [PMID 36931259]; YWHAZ (IntAct/BioGRID) [PMID 36931259]; ZRANB1 (BioGRID) [PMID 35944360].